Organism: Danio rerio
Source: Alliance of Genome Resources disease annotations
Evidence codes: IEA electronic annotation

Associated genes (1):
- fktn (fukutin): implicated via orthology, IEA based on FKTN (Hsa)

Disease: autosomal recessive limb-girdle muscular dystrophy type 2M
An autosomal recessive limb-girdle muscular dystrophy that has material basis in homozygous or compound heterozygous mutation in the gene encoding fukutin (FKTN) on chromosome 9q31.
Identifier: DOID:0110296
Synonyms: autosomal recessive limb-girdle muscular dystrophy 13; LGMD2M; LGMDR13; limb-girdle muscular dystrophy-dystroglycanopathy, type C4; limb-girdle muscular dystrophy type 2M; MDDGC4
Parent terms: is a autosomal recessive limb-girdle muscular dystrophy
